Set: 20546333-Table3
Species: Homo sapiens
Database: Enrichr library GeneSigDB
Study: PMID:20546333
Set type: gene signatures transcribed from tables of published papers
Resource: https://pubmed.ncbi.nlm.nih.gov/22110038/

Genes (9):
- CCND1 (cyclin D1)
- PAK1 (p21 (RAC1) activated kinase 1)
- PSMD9 (proteasome 26S subunit, non-ATPase 9)
- RASA1 (RAS p21 protein activator 1)
- RASA2 (RAS p21 protein activator 2)
- RASA3 (RAS p21 protein activator 3)
- TP53BP1 (tumor protein p53 binding protein 1)
- TP53BP2 (tumor protein p53 binding protein 2)
- TP53I3 (tumor protein p53 inducible protein 3)
